PDGFRB
Homo sapiens, miEAA, NPInter mature

microRNAs (20):
- hsa-miR-1207-3p
- hsa-miR-1246
- hsa-miR-1261
- hsa-miR-24-2-5p
- hsa-miR-2861
- hsa-miR-3134
- hsa-miR-3165
- hsa-miR-3169
- hsa-miR-3176
- hsa-miR-3194-5p
- hsa-miR-338-3p
- hsa-miR-4269
- hsa-miR-432-3p
- hsa-miR-4323
- hsa-miR-486-3p
- hsa-miR-499a-3p
- hsa-miR-604
- hsa-miR-665
- hsa-miR-766-3p
- hsa-miR-939-5p
